Relations of Homo sapiens RALBP1 in curated interaction databases, through Pathway Commons

RALBP1 interacts with AAK1 (IntAct/BioGRID) [PMID 28514442, 33961781, 35271311, 36736316]; AATK (IntAct/BioGRID) [PMID 35384245]; ABLIM1 (IntAct/BioGRID) [PMID 31980649]; ACVR2A (HPRD) [PMID 11882656]; AHCY (IntAct) [PMID 28877994]; ALB (IntAct/BioGRID) [PMID 28514442]; AMOTL2 (IntAct/BioGRID) [PMID 25416956, 32296183]; ANKRD26 (IntAct/BioGRID) [PMID 28514442, 33961781]; AP1B1 (BioGRID) [PMID 33961781]; AP1M2 (BioGRID) [PMID 10910768]; AP2A1 (IntAct/BioGRID/HPRD) [PMID 10764745, 12775724, 28514442, 31980649, 35271311, 35831314]; AP2A2 (BIND/BioGRID) [PMID 10910768, 35271311]; AP2B1 (BioGRID) [PMID 33961781, 35271311]; AP2M1 (BIND/IntAct/BioGRID/HPRD) [PMID 10910768, 26186194, 28514442, 33961781, 35271311]; AP2S1 (IntAct/BioGRID) [PMID 28514442, 33961781, 35271311]; ARFGEF1 (BioGRID) [PMID 35831314]; ATG16L1 (BioGRID) [PMID 30196744]; BANF1 (IntAct/BioGRID) [PMID 31980649]; BIRC6 (IntAct/BioGRID) [PMID 31980649, 33961781]; BIRC8 (BioGRID) [PMID 33961781]; BMP2K (IntAct/BioGRID) [PMID 28514442, 33961781, 36736316]; C10orf88 (BioGRID) [PMID 33961781]; C1orf216 (IntAct/BioGRID) [PMID 25416956, 32296183]; CALCOCO1 (IntAct/BioGRID) [PMID 28514442, 33961781]; CASP8 (BioGRID/HPRD) [PMID 12887920, 16227629].
RALBP1 interacts with CAVIN1 (IntAct/BioGRID) [PMID 31980649]; CBY1 (IntAct/BioGRID) [PMID 28514442, 32296183]; CCDC13 (IntAct/BioGRID) [PMID 32296183]; CCDC136 (BioGRID) [PMID 32296183]; CCDC6 (IntAct/BioGRID) [PMID 28514442, 31980649, 32203420, 32296183, 33961781]; CCDC82 (BioGRID) [PMID 35271311]; CCDC88B (IntAct/BioGRID) [PMID 32296183]; CCHCR1 (IntAct/BioGRID) [PMID 32296183]; CCL20 (IntAct) [PMID 17703191, 18239685]; CCNB1 (BioGRID/HPRD) [PMID 12775724, 35831314]; CDC42BPG (IntAct/BioGRID) [PMID 31980649]; CDH1 (IntAct) [PMID 28851898]; CDK1 (HPRD) [PMID 12775724]; CDK5RAP2 (IntAct/BioGRID) [PMID 28514442, 33961781]; CEP164 (IntAct/BioGRID) [PMID 28514442, 33961781]; CEP250 (IntAct/BioGRID) [PMID 28514442, 33961781]; CEP57 (IntAct/BioGRID) [PMID 21516116, 25416956]; CHAT (IntAct) [PMID 32814053]; CLINT1 (IntAct/BioGRID) [PMID 28514442, 33961781]; CLTC (IntAct/BioGRID) [PMID 31980649]; CPNE1 (HPRD) [PMID 12522145]; CPNE2 (HPRD) [PMID 12522145]; CPNE4 (HPRD) [PMID 12522145]; CPSF2 (BioGRID) [PMID 22939629]; CREBZF (IntAct/BioGRID) [PMID 28514442, 32296183, 33961781].
RALBP1 interacts with CROCC (IntAct/BioGRID) [PMID 28514442, 33961781]; CRYBG2 (BioGRID) [PMID 33961781]; CSNK2B (IntAct/BioGRID) [PMID 31980649]; CTTN (IntAct) [PMID 28877994]; DLG1 (IntAct/BioGRID) [PMID 24550280, 29144123, 30126976, 31980649]; DLG4 (IntAct/BioGRID) [PMID 21653829, 29144123, 30126976]; DNAJC6 (BioGRID) [PMID 33961781]; DSG1 (IntAct/BioGRID) [PMID 31980649]; DSP (IntAct/BioGRID) [PMID 31980649]; DYRK1A (IntAct) [PMID 35914814]; EGFR (IntAct/BioGRID) [PMID 35384245]; EMD (IntAct/BioGRID) [PMID 31980649]; EPN1 (BioGRID/HPRD) [PMID 12775724, 20709745]; EPN2 (BioGRID) [PMID 20709745]; EPN3 (BioGRID) [PMID 20709745]; FADD (HPRD) [PMID 16227629]; FAM131B (BioGRID) [PMID 28514442, 33961781]; FGFR1 (IntAct/BioGRID) [PMID 35384245]; FGFR3 (IntAct) [PMID 32814053]; GAS8 (IntAct/BioGRID) [PMID 32296183]; GCC1 (IntAct/BioGRID) [PMID 28514442, 33961781]; GOLGA4 (IntAct/BioGRID) [PMID 28514442, 33961781]; GOPC (IntAct/BioGRID) [PMID 28514442, 31980649, 33961781]; GPS2 (IntAct/BioGRID) [PMID 21516116, 25416956, 28514442, 31980649, 32296183, 33961781]; GPSM1 (BioGRID) [PMID 23718855].
RALBP1 interacts with GRAMD4 (IntAct/BioGRID) [PMID 31980649]; GSE1 (IntAct/BioGRID) [PMID 25416956, 29892012]; GSN (IntAct) [PMID 32814053]; GTF3A (BioGRID) [PMID 12775724]; GTSE1 (IntAct/BioGRID) [PMID 26496610]; H1-0 (IntAct/BioGRID) [PMID 31980649]; H1-4 (IntAct/BioGRID) [PMID 31980649]; H2AC25 (IntAct/BioGRID) [PMID 31980649]; H2AC4 (IntAct/BioGRID) [PMID 31980649]; H2AC6 (IntAct/BioGRID) [PMID 31980649]; H2AC8 (IntAct/BioGRID) [PMID 31980649]; H3-3A (IntAct/BioGRID) [PMID 31980649]; H3-3B (IntAct/BioGRID) [PMID 31980649]; H3-4 (IntAct/BioGRID) [PMID 31980649]; H3-5 (IntAct/BioGRID) [PMID 31980649]; H3C1 (IntAct/BioGRID) [PMID 31980649]; H3C10 (IntAct/BioGRID) [PMID 31980649]; H3C11 (IntAct/BioGRID) [PMID 31980649]; H3C12 (IntAct/BioGRID) [PMID 31980649]; H3C13 (IntAct/BioGRID) [PMID 31980649]; H3C14 (IntAct/BioGRID) [PMID 31980649]; H3C15 (IntAct/BioGRID) [PMID 31980649]; H3C2 (IntAct/BioGRID) [PMID 31980649]; H3C3 (IntAct/BioGRID) [PMID 31980649]; H3C4 (IntAct/BioGRID) [PMID 31980649].
RALBP1 interacts with H3C6 (IntAct/BioGRID) [PMID 31980649]; H3C7 (IntAct/BioGRID) [PMID 31980649]; H3C8 (IntAct/BioGRID) [PMID 31980649]; H4C1 (IntAct/BioGRID) [PMID 31980649]; H4C11 (IntAct/BioGRID) [PMID 31980649]; H4C12 (IntAct/BioGRID) [PMID 31980649]; H4C13 (IntAct/BioGRID) [PMID 31980649]; H4C14 (IntAct/BioGRID) [PMID 31980649]; H4C15 (IntAct/BioGRID) [PMID 31980649]; H4C16 (IntAct/BioGRID) [PMID 31980649]; H4C2 (IntAct/BioGRID) [PMID 31980649]; H4C3 (IntAct/BioGRID) [PMID 31980649]; H4C4 (IntAct/BioGRID) [PMID 31980649]; H4C5 (IntAct/BioGRID) [PMID 31980649]; H4C6 (IntAct/BioGRID) [PMID 31980649]; H4C8 (IntAct/BioGRID) [PMID 31980649]; H4C9 (IntAct/BioGRID) [PMID 31980649]; HCK (IntAct/BioGRID) [PMID 31980649]; HDAC1 (IntAct/BioGRID) [PMID 26496610]; HIP1R (IntAct/BioGRID) [PMID 28514442, 33961781]; HMGA1 (IntAct/BioGRID) [PMID 31980649]; HMGB1 (IntAct/BioGRID) [PMID 31980649]; HMGB1P1 (IntAct) [PMID 31980649]; HMGN1 (BioGRID) [PMID 32203420]; HOOK2 (IntAct/BioGRID/HPRD) [PMID 16189514, 31980649, 32296183].
RALBP1 interacts with HOOK3 (IntAct/BioGRID) [PMID 28514442, 33961781]; HRAS (IntAct) [PMID 32814053]; HSF1 (BioGRID) [PMID 12621024]; HSP90AA1 (BioGRID) [PMID 12621024]; HSPA13 (IntAct) [PMID 35914814]; HSPA5 (IntAct/BioGRID) [PMID 31980649]; IFT43 (BioGRID) [PMID 33961781]; IKBKG (IntAct/BioGRID/HPRD) [PMID 16227629, 25241761]; ITFG1 (BioGRID) [PMID 25437307]; ITSN1 (IntAct) [PMID 35914814]; JUN (IntAct/BioGRID) [PMID 28514442, 32203420, 33961781]; JUND (IntAct/BioGRID) [PMID 28514442, 33961781]; JUP (IntAct/BioGRID) [PMID 31980649]; KANK2 (IntAct/BioGRID) [PMID 32296183]; KIF7 (IntAct/BioGRID) [PMID 28514442, 33961781]; KIFC1 (IntAct/BioGRID) [PMID 28514442, 33961781]; KRAS (BioGRID) [PMID 34079125]; LDOC1 (IntAct/BioGRID) [PMID 32296183]; LIN7C (IntAct/BioGRID) [PMID 31980649]; LMNA (IntAct/BioGRID) [PMID 31980649]; LSR (IntAct/BioGRID) [PMID 28514442, 33961781]; MAPRE1 (BioGRID) [PMID 35271311]; MAVS (BIND) [PMID 16127453]; MPP7 (IntAct/BioGRID) [PMID 31980649]; MRPL19 (BIND) [PMID 7673236].
RALBP1 interacts with MSANTD4 (IntAct/BioGRID) [PMID 28514442, 32296183, 33961781]; MYH11 (IntAct/BioGRID) [PMID 26496610]; NAPA (IntAct) [PMID 28877994]; NAPG (IntAct) [PMID 28877994]; NES (IntAct/BioGRID) [PMID 31980649]; NUMB (IntAct/BioGRID/HPRD) [PMID 12775724, 23211419]; OR2C1 (BioGRID) [PMID 31980649]; PCM1 (IntAct/BioGRID) [PMID 32296183]; PFKFB3 (IntAct/BioGRID) [PMID 31980649]; PHGDH (IntAct) [PMID 28877994]; PHLDB3 (IntAct/BioGRID) [PMID 28514442, 31980649, 33961781]; PICALM (IntAct/BioGRID) [PMID 28514442, 33961781]; PLCG2 (IntAct/BioGRID) [PMID 25814554]; PLEKHA7 (IntAct) [PMID 28877994]; POLR2A (BioGRID) [PMID 22939629]; PPL (IntAct/BioGRID) [PMID 25416956, 31980649]; PPP1R13B (IntAct/BioGRID) [PMID 32296183]; PPP4C (IntAct/BioGRID) [PMID 31980649]; PPP4R1 (IntAct/BioGRID) [PMID 28514442, 31980649, 33961781]; PRDX2 (IntAct/BioGRID) [PMID 31980649]; PRKCA (IntAct/BioGRID/HPRD) [PMID 16087181]; PSMC5 (IntAct/BioGRID) [PMID 28514442, 31980649, 33961781]; RAB3GAP2 (BioGRID) [PMID 35831314]; RAC1 (BIND/BioGRID/HPRD) [PMID 7673236, 32203420]; RAF1 (BioGRID) [PMID 36244648].
RALBP1 interacts with RALA (BIND/IntAct/BioGRID/HPRD) [PMID 7623849, 7673236, 9422736, 10364219, 14525976, 15592429 and 4 more]; RALB (BIND/IntAct/BioGRID/HPRD) [PMID 7673236, 9422736, 10393179, 14525976, 16189514, 21241894 and 1 more]; RBM25 (BioGRID) [PMID 35831314]; RBM47 (BioGRID) [PMID 33961781]; REPS1 (IntAct/BioGRID/HPRD) [PMID 9395447, 23414517, 26344197, 28514442, 31980649, 32203420 and 2 more]; REPS2 (IntAct/BioGRID/HPRD) [PMID 9395447, 9422736, 11882656, 12775724, 28514442, 33961781 and 1 more]; RET (BioGRID) [PMID 32296183]; RHOB (BioGRID) [PMID 34079125]; RHOU (BioGRID) [PMID 26598620]; RNPS1 (BioGRID) [PMID 33961781]; RPN1 (IntAct) [PMID 28877994]; RPRD1B (IntAct) [PMID 28877994]; RPSA (IntAct) [PMID 28877994]; RRAGB (BioGRID) [PMID 33961781]; RRBP1 (IntAct) [PMID 28877994]; RSPRY1 (IntAct) [PMID 28877994]; RUFY1 (IntAct/BioGRID) [PMID 28514442]; RUNDC3A (IntAct/BioGRID) [PMID 28514442, 33961781]; SAFB (IntAct) [PMID 28877994]; SAPCD2 (IntAct/BioGRID) [PMID 28514442, 31980649, 32296183, 33961781]; SCRIB (IntAct) [PMID 24550280, 29144123, 30126976]; SDC4 (IntAct) [PMID 28877994]; SEC13 (IntAct) [PMID 28877994]; SEC23A (IntAct) [PMID 28877994]; SEC23B (IntAct) [PMID 28877994].
RALBP1 interacts with SEC24C (IntAct) [PMID 28877994]; SEH1L (IntAct) [PMID 28877994]; SEMA7A (IntAct) [PMID 28877994]; SEPHS1 (IntAct) [PMID 28877994]; SEPTIN10 (IntAct/BioGRID) [PMID 28514442, 31980649, 33961781]; SEPTIN2 (IntAct/BioGRID) [PMID 28877994, 32203420]; SEPTIN7 (IntAct/BioGRID) [PMID 28877994, 31980649, 32203420]; SEPTIN9 (IntAct/BioGRID) [PMID 31980649]; SERPINH1 (IntAct) [PMID 28877994]; SET (IntAct) [PMID 28877994]; SETD1A (IntAct) [PMID 28877994]; SF1 (IntAct) [PMID 28877994]; SFPQ (IntAct) [PMID 28877994]; SGF29 (IntAct) [PMID 28877994]; SGTA (IntAct) [PMID 28877994]; SH3GL1 (IntAct) [PMID 28877994]; SH3KBP1 (IntAct) [PMID 28877994]; SHBG (HPRD) [PMID 15862967]; SHKBP1 (IntAct) [PMID 28877994]; SIPA1L3 (IntAct) [PMID 28877994]; SKI (IntAct/BioGRID) [PMID 28514442, 33961781]; SLBP (IntAct) [PMID 28877994]; SLC25A41 (IntAct/BioGRID) [PMID 26186194, 28514442, 33961781]; SMARCE1 (IntAct/BioGRID) [PMID 25416956, 32296183]; SMN1 (IntAct) [PMID 28877994].
RALBP1 interacts with SMN2 (IntAct) [PMID 28877994]; SMTN (IntAct) [PMID 28877994]; SNRNP70 (IntAct) [PMID 28877994]; SNW1 (IntAct) [PMID 28877994]; SNX9 (IntAct) [PMID 28877994]; SORBS1 (IntAct) [PMID 28877994]; SORBS2 (IntAct) [PMID 28877994]; SPINT1 (IntAct) [PMID 28877994]; SPTAN1 (IntAct) [PMID 28877994]; SPTBN1 (IntAct) [PMID 28877994]; SQSTM1 (IntAct) [PMID 28877994]; SRC (IntAct) [PMID 28877994]; SRRM2 (IntAct) [PMID 28877994]; SRRT (IntAct) [PMID 28877994]; SSR1 (IntAct) [PMID 28877994]; STAMBP (IntAct/BioGRID) [PMID 28514442, 33961781]; STOML2 (IntAct) [PMID 28877994]; STON2 (IntAct) [PMID 28877994]; SYCE1 (IntAct/BioGRID) [PMID 32296183]; SYNJ2BP (BioGRID/HPRD) [PMID 11882656]; TAX1BP1 (IntAct) [PMID 17703191, 18239685]; TBRG1 (BioGRID) [PMID 25416956]; TCP10L (IntAct/BioGRID) [PMID 32296183]; TFPT (IntAct/BioGRID) [PMID 25416956, 28514442, 33961781]; TMPO (IntAct/BioGRID) [PMID 31980649].
RALBP1 interacts with TNF (BioGRID) [PMID 12887920]; TNFRSF1A (BIND) [PMID 15247912]; TNIP1 (IntAct/BioGRID) [PMID 25416956, 31515488]; TOP1 (IntAct/BioGRID) [PMID 31980649]; TP53BP2 (BioGRID) [PMID 32296183]; TRAF2 (IntAct/BioGRID/HPRD) [PMID 16227629, 25241761]; TRAPPC2L (BioGRID) [PMID 33961781]; TSFM (IntAct/BioGRID) [PMID 25910212, 32296183]; TUBB8 (IntAct/BioGRID) [PMID 31980649]; UBC (IntAct) [PMID 17703191]; VHL (IntAct) [PMID 28580172]; WNK3 (IntAct/BioGRID) [PMID 32707033]; ZBTB38 (IntAct/BioGRID) [PMID 25416956]; ZNF707 (IntAct/BioGRID) [PMID 25416956, 32296183]; ZNF784 (BioGRID) [PMID 33961781].
RALBP1 is in a complex with AP2A1 (CORUM) [PMID 12775724]; CCNB1 (CORUM) [PMID 12775724]; CDK1 (CORUM) [PMID 12775724]; EPN1 (CORUM) [PMID 12775724]; NUMB (CORUM) [PMID 12775724].